Organism: Homo sapiens
Source: Harmonizome dataset TISSUES Curated Tissue Protein Expression Evidence Scores
Set type: tissue
Association: protein-tissue associations by integrating evidence from manual literature curation
Measurement: association by literature curation

Genes (6):
CILP2, CTSC, GALNT15, MMP19, PCOLCE2, PLA2G2A

Set: rheumatoid arthritis disease specific synovial tissue
Chronic inflammatory disease in which there is destruction of joints. Considered by some to be an autoimmune disorder in which immune complexes are formed in joints and excite an inflammatory response (complex mediated hypersensitivity). Cell-mediated (type IV) hypersensitivity also occurs and macrophages accumulate. This in turn leads to the destruction of the synovial lining. (BRENDA Tissue and Enzyme Source Ontology, BTO_0003702)
